AAC codon-amino acid adaptor activity
Candida dubliniensis CD36, Gene Ontology annotations

A triplet codon-amino acid adaptor activity that recognizes an AAC codon.

Identifier: GO:0033442
Parent terms: is a triplet codon-amino acid adaptor activity
Aspect: molecular function
Evidence codes: ISM sequence model

Genes annotated directly (4):
- tN(GUU)3: enables, ISM PMID:9023104
- tN(GUU)4: enables, ISM PMID:9023104
- tN(GUU)2: enables, ISM PMID:9023104
- tN(GUU)1: enables, ISM PMID:9023104
